GO term: double-strand break repair via break-induced replication
Species: Homo sapiens
Database: Gene Ontology annotations
Description: The error-free repair of a double-strand break in DNA in which the centromere-proximal end of a broken chromosome searches for a homologous region in an intact chromosome. DNA synthesis initiates from the 3' end of the invading DNA strand, using the intact chromosome as the template, and progresses to the end of the chromosome.
Identifier: GO:0000727
Parent terms: is a double-strand break repair via homologous recombination
Aspect: biological process
Evidence codes: IBA biological aspect of ancestor

Genes annotated directly: involved in, IBA (12):
CDC45, CDC7, GINS2, GINS4, MCM2, MCM3, MCM4, MCM5, MCM6, MCM7, MCMDC2, MUS81
